InterPro Predicted Protein Domain Annotations
Organism: Homo sapiens
Source: Harmonizome
Protein domains predicted for gene products based on sequence similarity to known domain signatures

S1PR1 (EDG-1 sphingosine 1-phosphate receptor)
AOX1, XDH ([2Fe-2S]-binding)
CRYAB (Alpha-crystallin, subunit B)
PNKP (Polynucleotide 3'-phosphatase)
SLC12A3 (Thiazide-sensitive Na-K-Cl co-transporter)
FRG1, FSCN1, FSCN2, FSCN3 (Actin cross-linking)
NUP98 (Nuclear protein 96)
SLC28A1, SLC28A2 (Concentrative nucleoside transporter CNT1/CNT2)
SSR2 (Translocon-associated protein subunit beta)
NT5C2, NT5DC1, NT5DC2, NT5DC3, NT5DC4 (HAD-superfamily hydrolase, subfamily IG, 5'-nucleotidase)
GRM2 (GPCR, family 3, metabotropic glutamate receptor 2)
RBP3 (Tail specific protease)
UROC1 (Urocanase conserved site)
CDKN1A, CDKN1B, CDKN1C (Cyclin-dependent kinase inhibitor)
TOR1AIP1, TOR1AIP2 (Lamina-associated polypeptide 1C)
VGLL1, VGLL2, VGLL3, VGLL4 (TDU repeat)
SYF2 (mRNA splicing factor SYF2)
KIAA1191 (Putative monooxygenase p33MONOX)
PSPH (Phosphoserine phosphatase SerB)
C6, C7, C8A, C8B, C9, PRF1 (Membrane attack complex component/perforin domain, conserved site)
RB1, RBL1, RBL2 (Retinoblastoma-associated protein, B-box)
KDM6A (Lysine-specific demethylase 6A (UTX))
DNTTIP2 (Fcf2 pre-rRNA processing)
CDC37 (Cdc37, C-terminal)
EEF2, EFL1, EFTUD2, GFM1, GFM2, GUF1 (Translation elongation factor EFG, V domain)
KCNJ6 (Potassium channel, inwardly rectifying, Kir3.2)
ERICH1 (Glutamate-rich protein 1)
PRIMA1 (Proline-rich membrane anchor 1)
EIF4E, EIF4E1B, EIF4E2 (Eukaryotic translation initiation factor 4E (eIF-4E), conserved site)
EIF5A, EIF5A2, EIF5AL1 (Translation elongation factor IF5A)
